ZNF516
Homo sapiens, miEAA, miRTarBase mature

microRNAs (75):
hsa-miR-1266-5p hsa-miR-1277-5p hsa-miR-1296-3p hsa-miR-1306-5p hsa-miR-186-5p hsa-miR-1908-5p hsa-miR-190a-3p hsa-miR-211-3p hsa-miR-2114-5p hsa-miR-24-3p hsa-miR-3144-5p hsa-miR-3179 hsa-miR-3180 hsa-miR-3180-3p hsa-miR-3183 hsa-miR-3191-3p hsa-miR-3196 hsa-miR-3202 hsa-miR-3612 hsa-miR-3660 hsa-miR-3913-3p hsa-miR-3934-3p hsa-miR-410-3p hsa-miR-4256 hsa-miR-4270
hsa-miR-4273 hsa-miR-4284 hsa-miR-4286 hsa-miR-432-3p hsa-miR-4441 hsa-miR-4481 hsa-miR-4518 hsa-miR-4526 hsa-miR-4652-5p hsa-miR-4676-5p hsa-miR-4677-5p hsa-miR-4699-3p hsa-miR-4706 hsa-miR-4723-3p hsa-miR-4745-5p hsa-miR-4747-5p hsa-miR-4749-5p hsa-miR-489-3p hsa-miR-491-5p hsa-miR-5011-5p hsa-miR-5196-5p hsa-miR-524-3p hsa-miR-525-3p hsa-miR-5692b hsa-miR-5692c
hsa-miR-575 hsa-miR-650 hsa-miR-663a hsa-miR-6719-3p hsa-miR-6729-3p hsa-miR-6730-3p hsa-miR-6739-3p hsa-miR-6754-5p hsa-miR-6769b-3p hsa-miR-6777-5p hsa-miR-6780a-3p hsa-miR-6787-5p hsa-miR-6797-5p hsa-miR-6810-5p hsa-miR-6816-5p hsa-miR-6817-3p hsa-miR-6825-5p hsa-miR-6858-3p hsa-miR-6873-3p hsa-miR-6881-3p hsa-miR-6889-5p hsa-miR-7110-3p hsa-miR-7111-3p hsa-miR-7156-5p hsa-miR-9500
